# MAP kinase tyrosine/serine/threonine phosphatase activity

Organism: Mus musculus
Source: Gene Ontology annotations
Aspect: molecular function
Evidence codes: IBA biological aspect of ancestor; IDA direct assay; IEA electronic annotation; IMP mutant phenotype; ISO sequence orthology; ISS sequence or structural similarity

Catalysis of the reaction: MAP kinase serine/threonine/tyrosine phosphate + H2O = MAP kinase serine/threonine/tyrosine + phosphate.

Genes annotated directly (8):
- Dusp4 (dual specificity phosphatase 4): enables, IEA; ISO
- Dusp5 (dual specificity phosphatase 5): enables, IEA; ISO
- Dusp9 (dual specificity phosphatase 9): enables, IDA PMID:11988087; IEA
- Dusp8 (dual specificity phosphatase 8): enables, IEA; IBA
- Dusp7 (dual specificity phosphatase 7): enables, IEA; IBA; ISO
- Dusp10 (dual specificity phosphatase 10): enables, IEA; IBA
- Dusp1 (dual specificity phosphatase 1): enables, IMP PMID:8221888; IEA; ISS
- Dusp6 (dual specificity phosphatase 6): enables, IEA; IBA; ISO

Genes annotated directly: enables, IEA (5):
- Dusp18 (dual specificity phosphatase 18)
- Dusp21 (dual specificity phosphatase 21)
- Dusp14 (dual specificity phosphatase 14)
- Dusp16 (dual specificity phosphatase 16)
- Dusp2 (dual specificity phosphatase 2)

Identifier: GO:0017017
Synonyms: dual-specificity MAP kinase phosphatase activity
Parent terms: is a protein tyrosine/serine/threonine phosphatase activity; is a MAP kinase phosphatase activity
